Organism: Homo sapiens
Source: ChEA3 tissue library, adipose
Content: genes co-expressed with the factor in samples of this tissue

Co-expressed genes (300):
TRIM3 TAOK2 MINK1 FBRS INPP5E PITPNM2 NPDC1 ARRDC1 FHOD1 ERF SMTN TELO2 ZDHHC8 MED25 MAPK8IP3 CACTIN LZTS2 ZNF865 MTA1 COL18A1 HDAC5 GAK DCAF15 TMEM259 SSBP4
PNKP SMAD6 TBKBP1 ARHGEF1 CSNK1E MBD6 RHOT2 LAMA5 HDAC10 CPLX1 RHBDF1 UBALD1 ABHD17A GRK2 CROCC C1orf159 PLCB3 REXO1 CARD10 RFX1 ARHGAP33 GIGYF1 U2AF2 CHTF18 MAP3K11
INF2 RNF44 SETD1A CTBP1 CABIN1 STARD3 BRD1 DLL1 AC255361.1 SNAPC4 GNAI2 EXD3 AKAP17A ZNF513 RBM42 ACTN4 UCKL1 ARHGEF17 KIFC2 SNRNP70 CIC SCRIB EGFL7 LRRC10B STRN4
TNK2 TUBGCP6 ZMIZ2 CENPB FAM193B ACE NPEPL1 LRCH4 FLYWCH1 SLC75A1 TAF1C FBXL6 EME2 PTP4A3 RASIP1 E4F1 MIB2 CPSF1 GIT1 CLCN7 OSBPL5 DVL1 SLC12A4 LRFN4 SH2B1
TSC2 MAFK LIMS2 RAB11B INTS1 SIN3B XRCC3 MAP3K10 JAG2 IDUA PPP2R5B NRARP HIC1 HIP1R LZTR1 FBXL14 CAPN15 PHRF1 ZFTRAF1 EPOR GNB2 PTBP1 CRIP2 TYK2 UPF1
ATG4B CSNK1G2 RCE1 PRPF40B LRRC8A BAHCC1 HDAC7 TBCD IGHMBP2 ATAD3B ATXN2L MAP3K6 TEPSIN ZNF598 SF3A2 NHERF2 BCAM RP11-274B21.3 IQSEC2 FHIP2B SRRT ABCA2 AKAP8L PRRC2A CYP2D7
DOT1L ARHGDIA INTS11 DTX3 KIFC3 DGKZ SIGIRR MED15 AGAP3 DNM2 ACAP3 EHD1 ADAMTS10 LENG8 KMT2B TLNRD1 KANK3 KIF26A DMPK CHERP AGER PACS2 BAG6 GSDMD NDOR1
ATP13A1 PIDD1 MAN2C1 GAS2L1 NOTCH3 RARA DMWD EPHB4 NISCH CSNK1D MYO15B CDC37 ANAPC2 INPPL1 CDK10 USP19 TRIM47 MZF1 SCAF1 RTEL1-TNFRSF6B PARP10 FLII CEP170B EGLN2 RBM10
IFFO1 PIP5K1C DAB2IP LTBP3 PKN1 PIEZO1 GNA11 TSC22D4 ID1 FAM43A SIPA1 SPSB3 LMF2 ZNF276 TINAGL1 AXIN1 CYGB ORAI1 GATA2 TMEM184B CAPN10 RNF31 HGS NR1H2 SF1
SEMA3F SH3GLB2 ULK1 ZBTB7A YPEL3 EXOC3L1 PPP1R37 EFHD2 KHSRP PCBP4 MXRA8 LCAT PIGQ CDH24 TSPAN4 IRF2BP1 NOXA1 SETD1B PRR12 BRPF1 CNOT3 LYL1 ARAP3 SLC16A11 ZGPAT
TNFRSF14 CLDN5 MTMR9LP SMPD4 MEN1 ALDH16A1 FBRSL1 FOXS1 TAF4 SOX18 CHMP1A SH2D3C PRX BICD2 MAP1LC3A RAI1 KMT5C RELA DYRK1B PPP2R3B PLEKHG5 UNC93B1 RUSC1 PRR14 SCNN1D
HNRNPM SORBS3 TMEM238 BICRA WRAP73 MUS81 CDK11A ZC3H3 TRMT2A WIZ EML3 CASZ1 EHMT2 FZR1 TCF3 TMEM63B PPP1R12C UBA1 ANKS3 PKN3 ANO8 KLHL17 SCARF1 EXOC3L4 BTBD2

Transcription factor: TBX2 (T-box transcription factor 2)
